Set: Isolated complex I deficiency ORPHA:2609
Species: Homo sapiens
Database: Enrichr library Orphanet Augmented 2021
Set type: genes associated with a disease
Resource: http://www.orphadata.org/

Genes (121):
- ANAPC11 (anaphase promoting complex subunit 11)
- ATP5F1C (ATP synthase F1 subunit gamma)
- ATP5IF1 (ATP synthase inhibitory factor subunit 1)
- ATP5MC1 (ATP synthase membrane subunit c locus 1)
- ATP5MC3 (ATP synthase membrane subunit c locus 3)
- ATP5ME (ATP synthase membrane subunit e)
- ATP5MF (ATP synthase membrane subunit f)
- ATP5MG (ATP synthase membrane subunit g)
- ATP5MJ (ATP synthase membrane subunit j)
- ATP5MK (ATP synthase membrane subunit k)
- ATP5PB (ATP synthase peripheral stalk-membrane subunit b)
- ATP5PF (ATP synthase peripheral stalk subunit F6)
- ATP5PO (ATP synthase peripheral stalk subunit OSCP)
- BOLA3 (bolA family member 3)
- C19orf53 (chromosome 19 open reading frame 53)
- CHCHD1 (coiled-coil-helix-coiled-coil-helix domain containing 1)
- CIAO2B (cytosolic iron-sulfur assembly component 2B)
- COA3 (cytochrome c oxidase assembly factor 3)
- COX14 (cytochrome c oxidase assembly factor COX14)
- COX17 (cytochrome c oxidase copper chaperone COX17)
- COX4I1 (cytochrome c oxidase subunit 4I1)
- COX5A (cytochrome c oxidase subunit 5A)
- COX5B (cytochrome c oxidase subunit 5B)
- COX6B1 (cytochrome c oxidase subunit 6B1)
- COX7A2 (cytochrome c oxidase subunit 7A2)
- COX7C (cytochrome c oxidase subunit 7C)
- COX8A (cytochrome c oxidase subunit 8A)
- COXFA4 (cytochrome c oxidase associated subunit FA4)
- FOXRED1 (FAD dependent oxidoreductase domain containing 1)
- HAX1 (HCLS1 associated protein X-1)
- HINT1 (histidine triad nucleotide binding protein 1)
- KGD4 (alpha-ketoglutarate dehydrogenase subunit 4)
- MDH2 (malate dehydrogenase 2)
- MRPL11 (mitochondrial ribosomal protein L11)
- MRPL14 (mitochondrial ribosomal protein L14)
- MRPL15 (mitochondrial ribosomal protein L15)
- MRPL18 (mitochondrial ribosomal protein L18)
- MRPL2 (mitochondrial ribosomal protein L2)
- MRPL20 (mitochondrial ribosomal protein L20)
- MRPL21 (mitochondrial ribosomal protein L21)
- MRPL24 (mitochondrial ribosomal protein L24)
- MRPL27 (mitochondrial ribosomal protein L27)
- MRPL34 (mitochondrial ribosomal protein L34)
- MRPL36 (mitochondrial ribosomal protein L36)
- MRPL40 (mitochondrial ribosomal protein L40)
- MRPL47 (mitochondrial ribosomal protein L47)
- MRPL51 (mitochondrial ribosomal protein L51)
- MRPL58 (mitochondrial ribosomal protein L58)
- MRPS15 (mitochondrial ribosomal protein S15)
- MRPS24 (mitochondrial ribosomal protein S24)
- MRPS7 (mitochondrial ribosomal protein S7)
- MT-ND1 (mitochondrially encoded NADH dehydrogenase 1)
- MT-ND2 (mitochondrially encoded NADH dehydrogenase 2)
- MT-ND3 (mitochondrially encoded NADH dehydrogenase 3)
- MTCH2 (mitochondrial carrier 2)
- NDUFA1 (NADH:ubiquinone oxidoreductase subunit A1)
- NDUFA11 (NADH:ubiquinone oxidoreductase subunit A11)
- NDUFA12 (NADH:ubiquinone oxidoreductase subunit A12)
- NDUFA13 (NADH:ubiquinone oxidoreductase subunit A13)
- NDUFA2 (NADH:ubiquinone oxidoreductase subunit A2)
- NDUFA6 (NADH:ubiquinone oxidoreductase subunit A6)
- NDUFA7 (NADH:ubiquinone oxidoreductase subunit A7)
- NDUFA8 (NADH:ubiquinone oxidoreductase subunit A8)
- NDUFAB1 (NADH:ubiquinone oxidoreductase subunit AB1)
- NDUFAF1 (NADH:ubiquinone oxidoreductase complex assembly factor 1)
- NDUFAF2 (NADH:ubiquinone oxidoreductase complex assembly factor 2)
- NDUFAF3 (NADH:ubiquinone oxidoreductase complex assembly factor 3)
- NDUFAF4 (NADH:ubiquinone oxidoreductase complex assembly factor 4)
- NDUFAF5 (NADH:ubiquinone oxidoreductase complex assembly factor 5)
- NDUFAF8 (NADH:ubiquinone oxidoreductase complex assembly factor 8)
- NDUFB10 (NADH:ubiquinone oxidoreductase subunit B10)
- NDUFB11 (NADH:ubiquinone oxidoreductase subunit B11)
- NDUFB2 (NADH:ubiquinone oxidoreductase subunit B2)
- NDUFB3 (NADH:ubiquinone oxidoreductase subunit B3)
- NDUFB4 (NADH:ubiquinone oxidoreductase subunit B4)
- NDUFB6 (NADH:ubiquinone oxidoreductase subunit B6)
- NDUFB8 (NADH:ubiquinone oxidoreductase subunit B8)
- NDUFB9 (NADH:ubiquinone oxidoreductase subunit B9)
- NDUFC1 (NADH:ubiquinone oxidoreductase subunit C1)
- NDUFC2 (NADH:ubiquinone oxidoreductase subunit C2)
- NDUFS1 (NADH:ubiquinone oxidoreductase core subunit S1)
- NDUFS2 (NADH:ubiquinone oxidoreductase core subunit S2)
- NDUFS3 (NADH:ubiquinone oxidoreductase core subunit S3)
- NDUFS4 (NADH:ubiquinone oxidoreductase subunit S4)
- NDUFS5 (NADH:ubiquinone oxidoreductase subunit S5)
- NDUFS6 (NADH:ubiquinone oxidoreductase subunit S6)
- NDUFS7 (NADH:ubiquinone oxidoreductase core subunit S7)
- NDUFS8 (NADH:ubiquinone oxidoreductase core subunit S8)
- NDUFV1 (NADH:ubiquinone oxidoreductase core subunit V1)
- NDUFV2 (NADH:ubiquinone oxidoreductase core subunit V2)
- NHP2 (NHP2 ribonucleoprotein)
- NUBPL (NUBP iron-sulfur cluster assembly factor, mitochondrial)
- PDCD5 (programmed cell death 5)
- POLR2I (RNA polymerase II subunit I)
- PSMA7 (proteasome 20S subunit alpha 7)
- PSMB1 (proteasome 20S subunit beta 1)
- PSMB6 (proteasome 20S subunit beta 6)
- PSMB7 (proteasome 20S subunit beta 7)
- PSMD8 (proteasome 26S subunit, non-ATPase 8)
- ROMO1 (reactive oxygen species modulator 1)
- SDHB (succinate dehydrogenase complex iron sulfur subunit B)
- SNRNP25 (small nuclear ribonucleoprotein U11/U12 subunit 25)
- SNRPC (small nuclear ribonucleoprotein polypeptide C)
- SNRPD2 (small nuclear ribonucleoprotein D2 polypeptide)
- SNU13 (small nuclear ribonucleoprotein 13)
- STOML2 (stomatin like 2)
- SUCLG1 (succinate-CoA ligase GDP/ADP-forming subunit alpha)
- TIMM10 (translocase of inner mitochondrial membrane 10)
- TIMM8B (translocase of inner mitochondrial membrane 8 homolog B)
- TIMMDC1 (translocase of inner mitochondrial membrane domain containing 1)
- TMEM126B (transmembrane protein 126B)
- TOMM5 (translocase of outer mitochondrial membrane 5)
- TOMM6 (translocase of outer mitochondrial membrane 6)
- TUFM (Tu translation elongation factor, mitochondrial)
- TXN2 (thioredoxin 2)
- UQCR10 (ubiquinol-cytochrome c reductase, complex III subunit X)
- UQCR11 (ubiquinol-cytochrome c reductase, complex III subunit XI)
- UQCRFS1 (ubiquinol-cytochrome c reductase, Rieske iron-sulfur polypeptide 1)
- UQCRH (ubiquinol-cytochrome c reductase hinge protein)
- UQCRQ (ubiquinol-cytochrome c reductase complex III subunit VII)
- VDAC2 (voltage dependent anion channel 2)
